Disease: hepatic encephalopathy
Species: Mus musculus
Database: Alliance of Genome Resources disease annotations
Description: A brain disease that is characterized by loss of brain function, the occurrence of confusion, altered level of consciousness, and coma that results when the liver is unable to remove toxins from the blood.
Identifier: DOID:13413
Synonyms: Fulminant Hepatic Failure with Cerebral Edema; Hepatic Stupor; Hepatocerebral Encephalopathy; Portal Systemic Encephalopathy; portosystemic encephalopathy
Parent terms: is a syndrome; is a Metabolic Brain Diseases; is a Liver Failure; is a brain disease
Child terms with annotated genes: mitochondrial DNA depletion syndrome 3 (5); mitochondrial DNA depletion syndrome 15 (1); combined oxidative phosphorylation deficiency 1 (1)
Evidence codes: IEA electronic annotation

Associated genes (17):
- Abcb1b (ATP-binding cassette, sub-family B member 1B): marker via orthology, IEA based on Abcb1b (Rno)
- Ccl2 (C-C motif chemokine ligand 2): marker via orthology, IEA based on Ccl2 (Rno)
- Epor (erythropoietin receptor): marker via orthology, IEA based on Epor (Rno)
- G6pd2 (glucose-6-phosphate dehydrogenase 2): marker via orthology, IEA based on G6pd (Rno)
- G6pdx (glucose-6-phosphate dehydrogenase X-linked): marker via orthology, IEA based on G6pd (Rno)
- Gabra1 (gamma-aminobutyric acid type A receptor subunit alpha 1): marker via orthology, IEA based on Gabra1 (Rno)
- Gabrb1 (gamma-aminobutyric acid type A receptor subunit beta 1): marker via orthology, IEA based on Gabrb1 (Rno)
- Gabrg2 (gamma-aminobutyric acid type A receptor, subunit gamma 2): marker via orthology, IEA based on Gabrg2 (Rno)
- Gc (vitamin D binding protein): marker via orthology, IEA based on GC (Hsa)
- Glud1 (glutamate dehydrogenase 1): marker via orthology, IEA based on Glud1 (Rno)
- Gria1 (glutamate receptor, ionotropic, AMPA1 (alpha 1)): marker via orthology, IEA based on Gria1 (Rno)
- Hif1a (hypoxia inducible factor 1, alpha subunit): marker via orthology, IEA based on Hif1a (Rno)
- Hmox1 (heme oxygenase 1): marker via orthology, IEA based on Hmox1 (Rno)
- Insr (insulin receptor): marker via orthology, IEA based on Insr (Rno)
- Nos1 (nitric oxide synthase 1, neuronal): marker via orthology, IEA based on Nos1 (Rno)
- Nos2 (nitric oxide synthase 2, inducible): marker via orthology, IEA based on Nos2 (Rno)
- Ptgs1 (prostaglandin-endoperoxide synthase 1): implicated via orthology, IEA based on Ptgs1 (Rno)

Further genes annotated to more specific terms (7):
Tfam, Mpv17l, Pxmp2, Mpv17l2, Mpv17, Gfm1, Dguok
